Organism: Drosophila melanogaster
Source: Alliance of Genome Resources curated wild-type expression

Genes expressed here (1):
- pnt (pointed): (third instar larval stage, in situ reporter) PMID:33253156

Structure: photoreceptor R1 precursor cell
Immature neuron of the eye disc that will develop into a photoreceptor cell R1 of the adult eye. It forms during the second mitotic wave and joins the precursor cells of the five-cell ommatidial precursor cluster to form the eight-cell ommatidial precursor cluster.
Identifier: FBbt:00048003
Parent terms: is a eye photoreceptor precursor cell
